storage vacuole
Rattus norvegicus, Gene Ontology annotations

A vacuole that functions primarily in the storage of materials, including nutrients, pigments, waste products, and small molecules.

Identifier: GO:0000322
Parent terms: is a vacuole
Aspect: cellular component
Evidence codes: ISO sequence orthology

Genes annotated directly: located in, ISO (4):
Stx4, Cdc42, Vamp2, Arhgef7
